GO term: RNA ligase (GTP) activity
Species: Xenopus laevis
Database: Gene Ontology annotations
Description: Catalysis of the joining of an RNA with 3'-phosphate or 2',3'-cyclic-phosphate ends to an RNA with 5'-hydroxy ends according to either (i) a 3'-end 3'-phospho-ribonucleotide-RNA + a 5'-end dephospho-ribonucleoside-RNA + GTP = a ribonucleotidyl-ribonucleotide-RNA + diphosphate + GMP; or (ii) a 3'-end 2',3'-cyclophospho-ribonucleotide-RNA + a 5'-end dephospho-ribonucleoside-RNA + GTP + H2O = a ribonucleotidyl-ribonucleotide-RNA + diphosphate + GMP + H+.
Identifier: GO:0170057
Synonyms: 3'-phosphate/5'-hydroxy nucleic acid ligase activity
Parent terms: is a RNA ligase activity
Aspect: molecular function
Evidence codes: IEA electronic annotation

Genes annotated directly (2):
- rtcb.L (RNA 2',3'-cyclic phosphate and 5'-OH ligase L homeolog): enables, IEA
- rtcb.S (RNA 2',3'-cyclic phosphate and 5'-OH ligase S homeolog): enables, IEA
